GO term: positive regulation of chylomicron remnant clearance
Species: Mus musculus
Database: Gene Ontology annotations
Description: Any process that increases the rate, frequency or extent of chylomicron remnant clearance. Chylomicron clearance is the process in which a chylomicron remnant is removed from the blood via receptor-mediated endocytosis into liver cells and its constituent parts degraded.
Identifier: GO:0090321
Parent terms: is a positive regulation of lipoprotein particle clearance; is a regulation of chylomicron remnant clearance
Regulates: positively regulates chylomicron remnant clearance
Aspect: biological process
Evidence codes: IMP mutant phenotype

Genes annotated directly (1):
- Gpihbp1 (GPI-anchored HDL-binding protein 1): involved in, IMP PMID:17403372
